GeneRIF Biological Term Annotations
Organism: Homo sapiens
Source: Harmonizome
Statements describing functions of genes distilled from biomedical publications

ABCE1, CCR5, CXCL10, HLA-A, IL10, IRF3 (zoster)
SIRT5, SOD1 (desuccinylation)
SIK1, SMURF2, STK11, TGFB1, TP53 (sik1; salt-inducible kinase 1.  (NCBI Entrez Gene Database, 150094))
AJAP1, BARX1, DSPP, PAX9, STIM1 (dentition)
TWNK, GABPA, TFAM (twinkle)
ARSA, GHRL (bloodtobrain)
CRLF2, MTO1 (mrc)
ABCG2, BRAF, EGFR, FGFR3, MET, NRAS (vemurafenib)
ABCA12, ALOX12B, ALOXE3, EBP, KRT1, KRT10 (ichthyosiform)
IFT20, SLC15A1, TSC1, TSC2 (musculus)
GC, HCG22, HLA-A, HLA-B, MUC22, MUC5B (panbronchiolitis)
BAX, PRNP, TPPP (prps)
ARAP3, TLR4 (toxigenic)
APOC1, CTNNB1 (s45)
ALOX15, PEBP1 (pebp1; phosphatidylethanolamine binding protein 1.  (NCBI Entrez Gene Database, 5037))
NFKB1, SLC22A4, TAC1 (gabapentin)
ABCB1, TK1, TTF1, VEGFA (fluorodeoxyglucose)
ABCB1, ADIPOQ, DPP4, GAST, GCG, GHRL (sitagliptin; A triazolopyrazine that exhibits hypoglycemic activity. (Chemical Entities of Biological Interest Ontology, CHEBI_40237))
ERCC1, MTHFR (p0040)
S100A8, S100A9 (s100a8s100a9is)
MYH1, MYH4 (myhc1)
CCL5, IGF1R (pccs)
ABCB1, DNAJC15, JUN, TIMM23 (mcj)
MITF, PPARA, PPARGC1A, PPARGC1B, SLC2A4, VEGFA (pgc1a)
BMPR2, SLC6A4 (fpah)
HERPUD1, IL12A, IL12B, IL23A (p40p19)
HAND1, ITGA4, KIT, WT1 (epicardium)
FLT4, MTHFR, NOS3, TCOF1, TYMS (hemifacial)
NTRK2, SLC19A2 (wernicke)
FXN, VTRNA2-1 (mir8863p)
